# mmu-miR-3073b-5p

Organism: Mus musculus
Source: DIANA-TarBase v9

Targets supported by HITS-CLIP (2):
Ankrd17, Rab2a
